# Limb-girdle muscle weakness

Organism: Homo sapiens
Source: DisGeNET, all sources
Class: Finding

Score 0.1 to 0.3 (41):
ACTA1 CAPN3 CFL2 CHAT COL6A1 COL6A2 COL6A3 COL13A1 CRYAB DAG1 DNA2 DPAGT1 GFPT1 GYG1 LMNA MTAP MYO9A NEB SGCA SGCB SLC18A3 SLC25A1 SNAP25 VAMP1 TPM2
DYSF LARGE1 KLHL41 POMT1 POPDC1 LDB3 GMPPB POMT2 LMOD3 SLC5A7 FKRP ALG2 SYT2 ALG14 AGRN CRPPA

UMLS: C1858127
